familial hemiplegic migraine
Drosophila melanogaster, Alliance of Genome Resources disease annotations

A migraine with aura that is characterized by temporary numbness or weakness, often affecting one side of the body (hemiparesis). Additional features of an aura can include difficulty with speech, confusion, and drowsiness.

Identifier: DOID:0060178
Synonyms: familial hemiplegic migraines
Parent terms: is a migraine with aura
Child terms with annotated genes: familial hemiplegic migraine 1 (1); familial hemiplegic migraine 2 (1); familial hemiplegic migraine 3 (1)
Evidence codes: IEA electronic annotation

Associated genes (2):
- cac (cacophony): implicated via orthology, IEA based on Cacna1a (Mmu)
- Atpalpha (Na pump alpha subunit): implicated, CEA (Atpα<CJ5>) PMID:19455355; CEA (Atpα<DTS1R1>) PMID:19455355; CEA (Atpα<CJ7>) PMID:19455355; 3 more

Further genes annotated to more specific terms (1):
- para (paralytic)
